Organism: Mus musculus
Source: miEAA, GO Annotations indirect mature

microRNAs (112):
- mmu-miR-448-5p
- mmu-miR-295-5p
- mmu-miR-466h-5p
- mmu-miR-1194
- mmu-miR-23a-5p
- mmu-miR-582-5p
- mmu-miR-152-3p
- mmu-miR-3076-3p
- mmu-miR-666-3p
- mmu-miR-297c-5p
- mmu-miR-17-5p
- mmu-miR-466j
- mmu-miR-669b-5p
- mmu-miR-669f-3p
- mmu-miR-875-3p
- mmu-miR-205-5p
- mmu-miR-410-3p
- mmu-miR-369-3p
- mmu-miR-5098
- mmu-miR-297a-5p
- mmu-miR-466l-5p
- mmu-miR-155-5p
- mmu-miR-149-5p
- mmu-miR-491-5p
- mmu-miR-467f
- mmu-miR-144-3p
- mmu-miR-495-3p
- mmu-miR-3082-3p
- mmu-miR-3089-5p
- mmu-miR-696
- mmu-miR-665-3p
- mmu-miR-425-5p
- mmu-miR-7a-5p
- mmu-miR-9-5p
- mmu-let-7b-5p
- mmu-miR-190a-5p
- mmu-miR-335-3p
- mmu-miR-126a-5p
- mmu-miR-3076-5p
- mmu-miR-26b-5p
- mmu-miR-297b-5p
- mmu-miR-18a-5p
- mmu-miR-466i-5p
- mmu-miR-362-5p
- mmu-miR-541-5p
- mmu-miR-362-3p
- mmu-miR-687
- mmu-miR-301a-3p
- mmu-miR-344d-3p
- mmu-miR-1195
- mmu-miR-216a-5p
- mmu-miR-219a-5p
- mmu-miR-10b-5p
- mmu-miR-1894-5p
- mmu-miR-20a-5p
- mmu-miR-294-5p
- mmu-miR-466k
- mmu-miR-494-3p
- mmu-miR-329-3p
- mmu-miR-1954
- mmu-miR-466m-3p
- mmu-miR-324-3p
- mmu-miR-344e-3p
- mmu-miR-344-3p
- mmu-miR-3473a
- mmu-miR-486a-5p
- mmu-miR-499-5p
- mmu-miR-10a-5p
- mmu-miR-217-5p
- mmu-miR-21a-5p
- mmu-miR-5106
- mmu-miR-30e-5p
- mmu-miR-568
- mmu-miR-124-3p
- mmu-miR-150-5p
- mmu-miR-148a-3p
- mmu-miR-26a-5p
- mmu-miR-182-5p
- mmu-miR-466q
- mmu-miR-466f-3p
- mmu-miR-3061-3p
- mmu-miR-669c-3p
- mmu-miR-29b-1-5p
- mmu-miR-19b-3p
- mmu-miR-31-5p
- mmu-miR-291a-3p
- mmu-miR-374b-5p
- mmu-miR-181a-5p
- mmu-miR-136-5p
- mmu-miR-466m-5p
- mmu-miR-199a-3p
- mmu-miR-340-5p
- mmu-miR-19a-3p
- mmu-miR-298-5p
- mmu-miR-1199-5p
- mmu-miR-709
- mmu-miR-339-5p
- mmu-miR-1192
- mmu-miR-669m-5p
- mmu-miR-133a-3p
- mmu-miR-214-3p
- mmu-miR-493-3p
- mmu-miR-101a-3p
- mmu-miR-342-5p
- mmu-miR-301b-3p
- mmu-miR-466o-3p
- mmu-miR-466d-5p
- mmu-miR-466f-5p
- mmu-miR-706
- mmu-miR-365-3p
- mmu-miR-758-3p
- mmu-miR-7b-5p

microRNA set: regulation of neuron projection development (GO:0010975)
